Disease: unilateral multicystic dysplastic kidney
Species: Homo sapiens
Database: GenCC gene-disease validity submissions
Identifier: MONDO:0019981

Genes (1):
- HNF1B (HNF1 homeobox B): supportive (autosomal dominant, Orphanet) PMID:20155289 PMID:23725647
